Gene list: PC(20:2(11Z,14Z)/15:0)
Species: Homo sapiens
Database: Harmonizome dataset HMDB Metabolites of Enzymes
Link: http://www.hmdb.ca/metabolites/HMDB08330
Set type: metabolite
Association: protein-metabolite associations by manual literature curation
Measurement: association by literature curation

Genes (77):
SGMS1, PTDSS1, PEBP4, PLD1, PLA2G2A, PCYT1B, CHPT1, PLA2G5, PLA2G3, PLSCR4, PLA2G2D, PLA2G4C, PLA2G2F, PLA2G2C, ATP11A, PCTP, ATP10B, ATP8B4, PLB1, ABCB4, SCGB1A1, MOGAT2, ATP9A, PLCD3, PLD4,
LYPLA1, PLSCR5, BDH1, CEPT1, ATP10A, PLA2G4A, PLA2G12A, PLA2G15, PITPNM2, LRAT, ATP8B3, PITPNM3, PLA2G10, PLA2G2E, CHKA, PLD3, LPCAT1, PLA2G4F, ATP11B, PLSCR1, PLA2G6, PCYT1A, ATP8B1, LPCAT3, PLA2G4E,
ATP8A2, PEBP1, ATP8A1, PLTP, CLC, ARFGAP1, PLA2G4D, APOA5, PITPNB, PLA2G1B, PLSCR3, ATP10D, PITPNA, PLD2, LYPLA2, PLSCR2, PLA2G4B, PLD6, ATP11C, PEMT, ATP8B2, LPCAT2, PITPNM1, LCAT, PNPLA6,
PLA2G12B, SGMS2
